Organism: Homo sapiens
Source: miEAA, NPInter mature

microRNAs (45):
- hsa-miR-10a-3p
- hsa-miR-10b-3p
- hsa-miR-1207-3p
- hsa-miR-1208
- hsa-miR-1227-3p
- hsa-miR-1237-3p
- hsa-miR-126-3p
- hsa-miR-127-3p
- hsa-miR-1304-5p
- hsa-miR-130a-3p
- hsa-miR-140-3p
- hsa-miR-146b-3p
- hsa-miR-16-2-3p
- hsa-miR-1825
- hsa-miR-195-3p
- hsa-miR-199a-3p
- hsa-miR-199b-3p
- hsa-miR-2054
- hsa-miR-218-1-3p
- hsa-miR-219a-1-3p
- hsa-miR-23a-3p
- hsa-miR-23b-3p
- hsa-miR-3125
- hsa-miR-3147
- hsa-miR-3153
- hsa-miR-323a-3p
- hsa-miR-335-3p
- hsa-miR-337-3p
- hsa-miR-339-3p
- hsa-miR-374a-3p
- hsa-miR-374b-3p
- hsa-miR-4280
- hsa-miR-432-3p
- hsa-miR-486-3p
- hsa-miR-493-3p
- hsa-miR-501-3p
- hsa-miR-502-3p
- hsa-miR-504-5p
- hsa-miR-556-3p
- hsa-miR-589-3p
- hsa-miR-623
- hsa-miR-650
- hsa-miR-656-3p
- hsa-miR-767-3p
- hsa-miR-802

microRNA set: ARSK
